Organism: Arabidopsis thaliana
Source: Plant Cistrome DAP-seq (O'Malley et al. 2016)
Assay: DAP-seq on PCR-amplified, unmethylated leaf genomic DNA
Peaks: 838
Target rule: peak summit from 1,000 bp upstream to 200 bp downstream of the gene start

Genes with a peak near their start (381):
AAH, ABCB21, ABCB23, ACP4, ACR9, AFH1, AGO9, AHL22, APC6, APG8H, APX1, ARF19, ARI11, ARK2, ARP4, ASE2, AT1G01320, AT1G02660, AT1G02670, AT1G04150, AT1G05136, AT1G05650, AT1G05860, AT1G06002, AT1G07870,
AT1G07885, AT1G09421, AT1G12230, AT1G12490, AT1G12990, AT1G13530, AT1G20070, AT1G20870, AT1G20875, AT1G20890, AT1G23890, AT1G25520, AT1G31550, AT1G33910, AT1G34010, AT1G42120, AT1G43624, AT1G44608, AT1G55260, AT1G60890, AT1G61640, AT1G62290, AT1G63640, AT1G64140, AT1G64142,
AT1G66290, AT1G69000, AT1G71110, AT1G71210, AT1G74360, AT1G76460, AT1G77040, AT1G78230, AT1G78760, AT1G79030, AT1G79470, AT1G80130, AT1G80831, AT2G01010, AT2G01020, AT2G01021, AT2G01023, AT2G08986, AT2G11405, AT2G16586, AT2G21520, AT2G23020, AT2G23650, AT2G25520, AT2G33280,
AT2G36370, AT2G39950, AT2G41231, AT2G41770, AT2G41780, AT2G42100, AT2G42150, AT2G43340, AT2G43370, AT2G44660, AT2G44830, AT2G45590, AT2G46000, AT2G46380, AT2G46580, AT2G47370, AT2G47380, AT3G01400, AT3G04000, AT3G06142, AT3G06470, AT3G07425, AT3G08762, AT3G09140, AT3G10415,
AT3G12290, AT3G12590, AT3G13880, AT3G14410, AT3G15200, AT3G15220, AT3G15585, AT3G17020, AT3G20300, AT3G27210, AT3G29791, AT3G32940, AT3G41979, AT3G44380, AT3G46430, AT3G46540, AT3G50340, AT3G50650, AT3G50651, AT3G53950, AT3G54804, AT3G55735, AT3G56320, AT3G56330, AT3G57880,
AT3G58730, AT3G61826, AT3G62060, AT4G01328, AT4G01330, AT4G02800, AT4G04190, AT4G07380, AT4G10010, AT4G10940, AT4G14200, AT4G14350, AT4G17560, AT4G20930, AT4G24290, AT4G25070, AT4G25260, AT4G26555, AT4G26770, AT4G28240, AT4G29310, AT4G30830, AT4G30940, AT4G31615, AT4G34750,
AT4G34975, AT4G35320, AT4G35335, AT4G35750, AT4G35880, AT4G39360, AT5G01030, AT5G02580, AT5G03310, AT5G05880, AT5G05910, AT5G09620, AT5G10340, AT5G11230, AT5G13560, AT5G14230, AT5G14690, AT5G14790, AT5G15948, AT5G15950, AT5G16250, AT5G17350, AT5G18140, AT5G18590, AT5G20430,
AT5G21020, AT5G21280, AT5G21940, AT5G24155, AT5G24610, AT5G24810, AT5G24820, AT5G27920, AT5G37570, AT5G38300, AT5G39010, AT5G39020, AT5G40050, AT5G40060, AT5G40855, AT5G40860, AT5G41670, AT5G41675, AT5G41680, AT5G45210, AT5G48220, AT5G49120, AT5G49138, AT5G54865, AT5G55180,
AT5G56240, AT5G56460, AT5G57000, AT5G57410, AT5G57580, AT5G57885, AT5G57887, AT5G58610, AT5G59020, AT5G62570, AT5G64780, AT5G64790, AT5G65470, AT5G66290, AT5G66770, AT5G67455, ATHM3, ATLP-1, AXL, BBX16, BBX28, BBX9, BES1, BGAL1, BGAL10,
BGAL12, BIM2, BIO2, BON1, BON2, BRM, BT2, BT5, CAS1, CAT8, CCA1, CDT1B, CER1, CES, CESA5, CESA6, CHR42, CIA2, CIP1, CLPB4, CMPG2, COL4, COR314-TM2, COR47, cpHsc70-1,
CRN, CSY3, CXIP2, CYCA1;2, DAN1, DCP2, DDF1, DMS11, EBS1, ECT10, ELF9, EPC1, ERS1, ERS2, EXL3, EXO70H4, FBH3, FLA9, FRO8, G3Pp4, GAMMA-ADAPTIN 1, GBF3, GGH1, GID1B, GLR5,
GLY3, GolS2, GOX2, GTE2, GTE7, GUT2, HA2, HAM4, HLL, HSFA3, HY2, HY5, IAA10, IAA11, INT4, iPGAM1, IQD1, iqd2, Iqd4, KAK, KIPK, KT1, KUP3, LAC16, LBD18,
LBD41, MAP65-2, MGP3, MIPS1, MRLK, MYA1, MYB120, NAC004, NAC044, NAGS2, NAS2, NEF1, NET2B, NET3A, NIA1, NIMIN-3, NPSN11, NRAMP1, NUDT16, NUP1, OASA2, OFP1, PAP1, PIL2, PIP3,
PnsL4, POM1, PPa5, PUB9, RABA4C, RAV1, RBL14, RBP47A, RBP47B, RBR1, RDUF1, RHA2B, RHD3, RLP39, RLP42, RPK1, RPN1A, RPS15, RSZ21, SBE2.2, SBH2, SCPL49, SNRK2.10, SPD1, SPIK,
SPL1, SPL12, SRG3, STO, TBL10, TIC, Tic62, TIL, TIP1;3, TPPH, TPPI, TPR2, UBC25, UBP15, UBQ10, UMAMIT10, VEL1, VLN1, VMA10, WDL1, WIP3, WRKY11, WRKY21, WRKY32, WRKY39,
WRKY47, XIH, XLG1, YLMG1-1, ZAP1, ZFN2

Regulon: TCP15 binding targets
Family: TCP
Product: TCP family transcription factor
GEO sample: GSM1925642
